# CatSper complex

Organism: Canis lupus familiaris
Source: Gene Ontology annotations
Aspect: cellular component
Evidence codes: IBA biological aspect of ancestor; IEA electronic annotation

A sperm-specific voltage-gated calcium channel that controls the intracellular calcium ion concentration and, thereby, the swimming behavior of sperm. Consists of a heteromeric tetramer surrounding a calcium ion- selective pore. May also contain additional auxiliary subunits.

Genes annotated directly (1):
- CATSPER3 (cation channel sperm associated 3): part of, IBA; IEA

Genes annotated directly: part of, IEA; IBA (7):
CATSPERB CATSPERZ CATSPERE A0A8I3PT12 CATSPER4 CATSPER1 CATSPERG

Genes annotated directly: part of, IEA (4):
- CATSPER2 (cation channel sperm associated 2)
- CATSPERH (catsper channel auxiliary subunit eta)
- EFCAB9 (EF-hand calcium binding domain 9)
- HSPA2 (heat shock protein family A (Hsp70) member 2)

Identifier: GO:0036128
Synonyms: CATSPER channel; CatSper channel complex
Parent terms: is a voltage-gated calcium channel complex
